Organism: Homo sapiens
Source: DISEASES (Jensen lab), knowledge channel; confidence from 1 to 5

Genes annotated directly (2):
- SMARCA4 (SWI/SNF related BAF chromatin remodeling complex subunit ATPase 4): confidence 5, MedlinePlus
- SMARCB1 (SWI/SNF related BAF chromatin remodeling complex subunit B1): confidence 5, MedlinePlus

Further genes annotated to more specific terms (11):
KIF1B, ERBB2, MYCN, GLI3, PHOX2B, BARD1, LMO1, PRL, AADAC, RB1, ALK

Term: central nervous system cancer
A nervous system cancer that is located in the central nervous system.
Identifier: DOID:3620
Synonyms: CNS neoplasm; malignant neoplasm of central nervous system; malignant tumor of CNS
Parent terms: is a nervous system cancer; is a Central Nervous System Neoplasms
Child terms with annotated genes: brain cancer (13)
